GO term: deuterosome
Species: Xenopus tropicalis
Database: Gene Ontology annotations
Description: A spherical, electron dense, cytoplasmic structure that is involved in de novo assembly of centrioles.
Identifier: GO:0098536
Parent terms: is a intracellular membraneless organelle
Aspect: cellular component
Evidence codes: ISS sequence or structural similarity

Genes annotated directly (1):
- plk4 (polo like kinase 4): located in, ISS
